Interleukin-11 (IL11)
Therapeutic Target Database, clinical trial target

Gene: IL11
Synonyms: Oprelvekin; IL-11; Adipogenesis inhibitory factor; AGIF
Class: Cytokine: interleukin
Function: Promotes the proliferation of hepatocytes in response to liver damage. Binding to its receptor formed by IL6ST and either IL11RA1 or IL11RA2 activates a signaling cascade that promotes cell proliferation. Signaling leads to the activation of intracellular protein kinases and the phosphorylation of STAT3. Cytokine that stimulates the proliferation of hematopoietic stem cells and megakaryocyte progenitor cells and induces megakaryocyte maturation resulting in increased platelet production.

Drugs by highest clinical status
Phase 3: VM-501 (agonist)
